Organism: Homo sapiens
Source: DSigDB
Evidence: text mining of abstracts

Genes named with it (33):
- ADRA1A (adrenoceptor alpha 1A): PMID 20083147, 20331643, 19931934, 20407802, 20109437, 20466647
- BBS9 (Bardet-Biedl syndrome 9): PMID 24408862, 24425739, 21355218, 24599521, 24449791, 23950149
- CD209 (CD209 molecule): PMID 22550396, 20562309, 20816207, 24935259, 21984435, 24867235
- CEACAM3 (CEA cell adhesion molecule 3): PMID 21853445, 24147084, 22795310, 20034698, 20034698
- CYTL1 (cytokine like 1): PMID 21691777, 23125318, 24599521, 24363300, 23950149
- EGF (epidermal growth factor): PMID 23045360, 23045360, 21709263, 22422444, 22422444, 20883017
- EMCN (endomucin): PMID 22645907, 22297551, 23829284, 21265801, 23995682, 24966484
- ERBB2 (erb-b2 receptor tyrosine kinase 2): PMID 20708082, 20826457, 22589538, 19778351, 22243251, 20471490
- F3 (coagulation factor III, tissue factor): PMID 22902807, 24987430, 22472640, 23313164, 22446377, 24780636
- F9 (coagulation factor IX): PMID 20491645, 22472640, 24053834, 23313164, 22446377, 22243251
- FN1 (fibronectin 1): PMID 21265803, 21265801, 21805863, 21805863, 21585565, 22048274
- FUT4 (fucosyltransferase 4): PMID 19931934, 19931934, 24396034, 24258785, 23268556, 24667545
- FUT8 (fucosyltransferase 8): PMID 23765673, 20466647, 20564614, 24130780, 22011814, 24619415
- GMCL2 (germ cell-less 2, spermatogenesis associated): PMID 22645305, 22949680, 22086115, 23615908, 24255851
- HADHA (hydroxyacyl-CoA dehydrogenase trifunctional multienzyme complex subunit alpha): PMID 24751082, 21288902, 21900246, 21493714, 21493714
- HFE (homeostatic iron regulator): PMID 24062455, 24586186, 24284406, 24284406, 23887940, 23887940
- IL10 (interleukin 10): PMID 21802471, 24935259, 24150782, 24867235, 20483383, 21114474
- IL6 (interleukin 6): PMID 22840047, 24750764, 24150782, 24712394, 21478151, 21478151
- IRF6 (interferon regulatory factor 6): PMID 22985268, 25000727, 23516837, 22693805, 24189499, 22830310
- LTF (lactotransferrin): PMID 20944405, 20943674, 22577836, 23012214, 24047700
- OPTN (optineurin): PMID 22808200, 23528202, 22949680, 21698512, 21290459, 24781738
- PLXNA3 (plexin A3): PMID 22692238, 22728055, 20680262, 22533396, 23194548
- POMGNT2 (protein O-linked mannose N-acetylglucosaminyltransferase 2 (beta 1,4-)): PMID 20817766, 20573072, 21203496, 22281745, 23243126, 20194500
- PRDX2 (peroxiredoxin 2): PMID 23708135, 21764944, 24957625, 21984786, 23835178, 21596742
- PSMA1 (proteasome 20S subunit alpha 1): PMID 20491645, 22472640, 24053834, 22446377, 21172723
- PSMA7 (proteasome 20S subunit alpha 7): PMID 20128054, 23648551, 20466654, 23657952, 22840031
- SELE (selectin E): PMID 21904652, 24178760, 22213563, 22820001, 21978830, 21493714
- SLC7A1 (solute carrier family 7 member 1): PMID 23796859, 20920522, 24721081, 24200110, 20673173, 21357455
- SNAI1 (snail family transcriptional repressor 1): PMID 21805863, 20601108, 21865704, 24489174, 22048274, 24305379
- SOD1 (superoxide dismutase 1): PMID 21585565, 23796859, 24680904, 20355014, 20673173
- TLR4 (toll like receptor 4): PMID 20816207, 24935259, 21949133, 21949133, 20959459, 19916503
- TNF (tumor necrosis factor): PMID 21478158, 20553908, 20128054, 24200110, 20080962, 20483383
- USO1 (USO1 vesicle transport factor): PMID 22953830, 25037398, 21875034, 23399167, 23609441

Compound: 6-Deoxy-D-galactose
